# 3'-UTR-mediated mRNA destabilization

Organism: Arabidopsis thaliana
Source: Gene Ontology annotations
Aspect: biological process
Evidence codes: IMP mutant phenotype

An mRNA destabilization process in which one or more RNA-binding proteins associate with the 3'-untranslated region (UTR) of an mRNA.

Genes annotated directly (1):
- PUM5 (pumilio 5): acts upstream of or within, IMP PMID:23269841; IMP PMID:24666827

Identifier: GO:0061158
Parent terms: is a mRNA destabilization
